Therapeutic Target Database, successful target

Drugs by highest clinical status
Approved: Almogran (agonist); Rizatriptan (agonist); Sumatriptan (agonist); Eletriptan (modulator); Frovatriptan (modulator); Zolmitriptan (modulator); Metergolin (antagonist)
Phase 2: Tonabersat (agonist); TGBA01AD (modulator); Neu-P11 (agonist); FKB01MD (agonist); NXN-188 (modulator)
Discontinued in Phase 3: Avitriptan (agonist); Alniditan (agonist)
Discontinued in Phase 2: BMS-181101 (antagonist); PNU-142633 (agonist); CP-122288 (agonist); Elzasonan hydrochloride (modulator); IS-159 (modulator)
Discontinued in Phase 1: Tidembersat (antagonist); ALX-0646 (agonist)
Preclinical: Donitriptan (modulator)
Terminated: L-741604 (inhibitor); L-694247 (agonist); BMS-181885 (agonist); PNU-109291 (agonist); L-775606 (inhibitor); GR-127935 (modulator); VR-147 (modulator)
Investigative: 2-(2,6-Dimethyl-benzyl)-4,5-dihydro-1H-imidazole (inhibitor); L-760790 (inhibitor); [3H]sumatriptan (agonist); (3-Chloro-phenyl)-piperazin-1-yl-methanone (inhibitor); 1-(2-Butoxy-phenyl)-piperazine (inhibitor); 2-Piperazin-1-yl-benzonitrile (inhibitor); AGROCLAVINE (inhibitor); 5-Ethyl-3-(2-pyrrolidin-1-yl-ethyl)-1H-indole (inhibitor); 2-(5-Thiophen-2-yl-1H-indol-3-yl)-ethylamine (inhibitor); 1-(2-Ethoxy-phenyl)-piperazine (inhibitor); [2-(5-Ethyl-1H-indol-3-yl)-ethyl]-dimethyl-amine (inhibitor); 1-(3-Fluoro-phenyl)-piperazine (inhibitor); 1-(2-Fluoro-phenyl)-piperazine (inhibitor); 5-amino-3-(N-methylpiperidin-4-yl)-1H-indole (inhibitor); [3H]GR 125,743 (antagonist); [3H]eletriptan (agonist); 2-(5-Nonyloxy-1H-indol-3-yl)-ethylamine (inhibitor); 1-(2-Isopropoxy-phenyl)-piperazine (inhibitor); [125I]GTI (agonist); 5-Isopropyl-3-(2-pyrrolidin-1-yl-ethyl)-1H-indole (inhibitor); L-747201 (inhibitor); lysergic acid (agonist); 1-(3-Nitro-phenyl)-piperazine (inhibitor); 2-(4-tert-Butyl-phenyl)-4,5-dihydro-1H-imidazole (inhibitor); 2-(4-Bromo-2-methoxy-phenyl)-1-methyl-ethylamine (inhibitor); 2-(2-Methoxy-phenyl)-1-methyl-ethylamine (inhibitor); 2-(3-Methoxy-phenyl)-1-methyl-ethylamine (inhibitor); Brolamfetamine (inhibitor); lysergol (agonist); L-772,405 (antagonist); 2-Piperazin-1-yl-phenol (inhibitor); 1-(2,5-Dimethoxy-phenyl)-piperazine (inhibitor); SB 714786 (antagonist); 2-(2-Amino-propyl)-5-bromo-4-methoxy-phenol (inhibitor); 1-(2,5-dimethoxyphenyl)propan-2-amine (inhibitor); 1,2,3,4-Tetrahydro-naphthalen-2-ylamine (inhibitor); 1-(2,5-Dimethoxy-4-methyl-phenyl)-piperazine (inhibitor); 8-Methoxy-2-(4-methyl-piperazin-1-yl)-quinoline (inhibitor); 3-Amino-1-(2-amino-5-methoxy-phenyl)-propan-1-one (inhibitor); 8-Methoxy-quinolin-2-ylamine (inhibitor); 1-(4-Bromo-2,5-dimethoxy-phenyl)-piperazine (inhibitor); 2-(4-Bromo-phenyl)-1-methyl-ethylamine (inhibitor); 7-methoxy-1-naphthylpiperazine (agonist); [3H]8-OH-DPAT (agonist); 1-(7-Methoxy-naphthalen-2-yl)-piperazine (inhibitor); SB 272183 (antagonist); SB 649915 (antagonist); 8-Methoxy-2-piperazin-1-yl-quinoline (inhibitor); PHENYLPIPERAZINE (inhibitor); Etisulergine (inhibitor); dipropyl-5-CT (agonist); [3H]5-HT (agonist); 1-Naphthalen-2-yl-piperazine (inhibitor); 5-chloro-4-methyl-3,4-dihydroquinazolin-2-amine (inhibitor); [3H]5-CT (agonist); bufotenine (antagonist); 8-methoxy-4-methyl-3,4-dihydroquinazolin-2-amine (inhibitor); EDMT (agonist); SB 216641 (agonist); CHLOROPHENYLPIPERAZINE (inhibitor)
Investigative: 9-OH-risperidone (antagonist); WAY-466 (inhibitor); QUIPAZINE (inhibitor); MPDT (antagonist); m-chlorophenylpiperazine (antagonist); 1-(3-(pentafluorosulfanyl)phenyl)propan-2-amine (inhibitor); 1-(2-Methoxy-phenyl)-piperazine (inhibitor); 5-chloro-3,4-dihydroquinazolin-2-amine (inhibitor); 2-methyl-5-HT (agonist); 1-((S)-2-aminopropyl)-1H-indazol-6-ol (inhibitor); 5,6-dichloro-3,4-dihydroquinazolin-2-amine (inhibitor); alpha-methyl-5-HT (agonist); 1-naphthylpiperazine (agonist); BRL-15572 (agonist); 5-CT (agonist); TFMPP (agonist); SEROTONIN (inhibitor); (+/-)-nantenine (inhibitor)

Function: Functions as a receptor for ergot alkaloid derivatives, various anxiolytic and antidepressant drugs and other psychoactive substances. Ligand binding causes a conformation change that triggers signaling via guanine nucleotide-binding proteins (G proteins) and modulates the activity of down-stream effectors, such as adenylate cyclase. Signaling inhibits adenylate cyclase activity. Regulates the release of 5-hydroxytryptamine in the brain, and thereby affects neural activity. May also play a role in regulating the release of other neurotransmitters. May play a role in vasoconstriction. G-protein coupled receptor for 5-hydroxytryptamine (serotonin).
Class: GPCR rhodopsin
Synonyms: Serotonin receptor 1D; Serotonin 1D alpha receptor; HTRL; HTR1DA; 5HT1D; 5-hydroxytryptamine receptor 1D; 5-HT1D receptor; 5-HT1D; 5-HT-1D-alpha; 5-HT-1D
Gene: HTR1D
Target: 5-HT 1D receptor (HTR1D)
